GO term: SUMO ligase activity
Species: Macaca mulatta
Database: Gene Ontology annotations
Description: Catalysis of the transfer of SUMO to a substrate protein via the reaction X-SUMO + S = X + S-SUMO, where X is either an E2 or E3 enzyme, the X-SUMO linkage is a thioester bond, and the S-SUMO linkage is an isopeptide bond between the C-terminal amino acid of SUMO and the epsilon-amino group of lysine residues in the substrate.
Identifier: GO:0061665
Parent terms: is a SUMO transferase activity; is a ubiquitin-like protein ligase activity
Child terms with annotated genes: SUMO-ubiquitin ligase activity (1)
Aspect: molecular function
Evidence codes: IBA biological aspect of ancestor; IEA electronic annotation

Genes annotated directly (1):
- PIAS4 (protein inhibitor of activated STAT 4): enables, IEA; IBA

Genes annotated directly: enables, IEA (4):
EGR2, TRIM28, RANBP2, ZBED1

Genes annotated directly: enables, IBA; IEA (4):
PIAS2 PIAS1 ZNF451 CBX4

Genes annotated directly: enables, IBA (4):
MUL1 NSMCE2 ZMIZ1 ZMIZ2

Further genes annotated to more specific terms (1):
- TRIM60 (tripartite motif containing 60)
